Follicular Dendritic Cell (id:246)
Homo sapiens, Enrichr library HuBMAP ASCT plus B augmented w RNAseq Coexpression

Set type: marker genes of a cell type
Resource: https://hubmapconsortium.github.io/ccf-asct-reporter/

Genes (104):
ACKR1 ACTA2 AEBP1 C1QTNF5 C1R C1S CCL11 CCL19 CCL21 CD248 COL1A2 COL3A1 COL5A3 COL6A2 CR2 CXCL12 CXCL13 CXCL9 EMILIN1 FDCSP FMOD FNDC1 FRZB HAPLN3 HEPH
IGHA2 IGHG1 IGHG2 IGHG3 IGHG4 IGHGP IGHV1-18 IGHV1-2 IGHV1-24 IGHV1-46 IGHV1-69-2 IGHV2-26 IGHV2-5 IGHV2-70 IGHV3-11 IGHV3-15 IGHV3-20 IGHV3-21 IGHV3-23 IGHV3-30 IGHV3-33 IGHV3-48 IGHV3-49 IGHV3-53 IGHV3-66
IGHV3-7 IGHV3-72 IGHV3-73 IGHV3-74 IGHV4-28 IGHV4-31 IGHV4-39 IGHV4-4 IGHV4-55 IGHV4-59 IGHV4-61 IGHV5-51 IGHV6-1 IGKV1-12 IGKV1-16 IGKV1-17 IGKV1-27 IGKV1-5 IGKV1-6 IGKV1-9 IGKV1D-39 IGKV2-24 IGKV2-28 IGKV2-30 IGKV3-11
IGKV3-20 IGKV3D-20 IGKV3OR2-268 IGLC1 IGLV1-40 IGLV1-44 IGLV1-47 IGLV1-51 IGLV2-11 IGLV2-18 IGLV2-23 IGLV2-8 IGLV3-1 IGLV3-10 IGLV3-21 IGLV3-25 IGLV4-69 IGLV6-57 ISLR LIMS2 LRRC32 MADCAM1 MFGE8 PCOLCE PDGFRB
PLVAP RARRES2 TAGLN VCAM1
